Organism: Homo sapiens
Source: Harmonizome dataset WikiPathways Pathways 2024
Set type: pathway
Association: protein-pathway associations from curated pathways
Measurement: association by literature curation

Genes (40):
MAPK9, RAD9A, JUN, MDM4, ABL1, SMC1A, MRE11, CHEK1, RAD50, CDC25A, CDC25C, NFKBIA, BID, MDC1, GADD45A, CREB1, CDK2, CASP2, CDK1, CRADD, ATM, CCNB1, CDKN1A, TLK1, TP73,
PIDD1, H2AX, IKBKG, RAD51, MDM2, TP53, FANCD2, AP3B2, BRCA1, NBN, CHEK2, TP53BP1, ATF2, RIPK1, CCNE1

Set: ATM signaling
Link: https://www.wikipathways.org/pathways/WP2516.html
